Organism: Homo sapiens
Source: Rat Genome Database disease ontology annotations
Evidence codes: IAGP association of genotype and phenotype

Genes annotated directly (1):
- MBTPS2 (membrane bound transcription factor peptidase, site 2): IAGP from ClinVar; IAGP from OMIM; IAGP from ClinVar PMID:25741868

Disease: osteogenesis imperfecta type 19
An osteogenesis imperfecta characterized by prenatal fractures and generalized osteopenia, with severe short stature in adulthood, variable scoliosis and pectal deformity, and marked anterior angulation of the tibia that has material basis in hemizygous mutation in MBTPS2 on chromosome Xp22.12.
Identifier: DOID:0111847
Synonyms: OI19; osteogenesis imperfecta type XIX
Parent terms: is a X-linked recessive disease; is a osteogenesis imperfecta
